# Abnormal Glutaminergic Neuron Morphology MP:0003247

Organism: Mus musculus
Source: Enrichr library MGI Mammalian Phenotype Level 4 2024
Set type: genes associated with a phenotype
Resource: http://www.informatics.jax.org/

Genes (9):
Arfgef1, Arx, Gpr158, Ptf1a, Atoh1, Helt, Tlx3, Kcnt1, Lbx1
